GO term: positive regulation of exocytosis
Species: Bos taurus
Database: Gene Ontology annotations
Description: Any process that activates or increases the frequency, rate or extent of exocytosis.
Identifier: GO:0045921
Synonyms: up regulation of exocytosis; up-regulation of exocytosis; upregulation of exocytosis
Parent terms: is a regulation of exocytosis; is a positive regulation of secretion by cell
Regulates: positively regulates exocytosis
Child terms with annotated genes: positive regulation of regulated secretory pathway (17); positive regulation of exosomal secretion (9)
Aspect: biological process
Evidence codes: IBA biological aspect of ancestor; IEA electronic annotation; ISS sequence or structural similarity

Genes annotated directly (4):
- MC5R (melanocortin 5 receptor): involved in, ISS; IEA
- RAB27B (RAB27B, member RAS oncogene family): involved in, IBA
- G3MYK6: involved in, IBA
- CADPS2 (calcium dependent secretion activator 2): involved in, IBA

Genes annotated directly: involved in, IEA (4):
RUFY4, FGG, SNCA, UNC13D

Further genes annotated to more specific terms (25):
- A0AAA9SGM6
- AP1G1 (adaptor related protein complex 1 subunit gamma 1)
- ATP13A2 (ATPase cation transporting 13A2)
- CD177 (CD177 molecule)
- F2RL1 (F2R like trypsin receptor 1)
- HYAL3 (hyaluronidase 3)
- ITGAM (integrin subunit alpha M)
- LAMP1 (lysosomal associated membrane protein 1)
- LOC786363 (tumor susceptibility gene 101 protein)
- PLA2G3 (phospholipase A2 group III)
- RPH3A (rabphilin 3A)
- RPH3AL (rabphilin 3A like (without C2 domains))
- SCAMP5 (secretory carrier membrane protein 5)
- SDC1 (syndecan 1)
- SDC4 (syndecan 4)
- SDCBP (syndecan binding protein)
- SNF8 (SNF8 subunit of ESCRT-II)
- SPHK2 (sphingosine kinase 2)
- STAM (signal transducing adaptor molecule)
- STX1A (syntaxin 1A)
- SYT1 (synaptotagmin 1)
- VAMP8 (vesicle associated membrane protein 8)
- VPS4A (vacuolar protein sorting 4 homolog A)
- VPS4B (vacuolar protein sorting 4 homolog B)
- ZP3 (zona pellucida glycoprotein 3)
